Akodon fumeus: curated Gene Ontology annotations
Source: UniProt-GOA
Evidence codes: ISS sequence or structural similarity

mitochondrial inner membrane (cellular component, GO:0005743)
- MT-CYB (Cytochrome b): located in, ISS
